# glucocorticoid deficiency 2

Organism: Xenopus laevis
Source: Alliance of Genome Resources disease annotations
Evidence codes: IEA electronic annotation

A familial glucocorticoid deficiency that has material basis in homozygous mutation in the MRAP gene, encoding melanocortin-2 receptor accessory protein, on chromosome 21q22.

Associated genes (1):
- mrap.L (melanocortin 2 receptor accessory protein L homeolog): implicated via orthology, IEA based on MRAP (Hsa)

Identifier: DOID:0061242
Synonyms: familial glucocorticoid deficiency 2; FGD2; GCCD2; MRAP-related condition
Parent terms: is a autosomal recessive disease; is a familial glucocorticoid deficiency; is a Adrenal Insufficiency
